# ZNF280A (zinc finger protein 280A)

Organism: Homo sapiens
Source: ChEA3 tissue library, hematopoietic
Content: genes co-expressed with the factor in samples of this tissue

Co-expressed genes (300):
PES1P1 TUBA3C MEIOSIN RNASEH1P1 GFY IGLV3-4 ELK2AP AC004870.5 RAC1P9 RP11-677O4.4 IGLCOR22-2 MAPKAPK5P1 HNRNPABP1 PCMTD1P1 CNOT7P2 SNX18P14 OR4F16 OR4F29 HINT3 CTB-60B18.22 CTC1 KCNK16 ACTR3BP3 AC064850.4 RP11-702C7.2
OPN1MW3 VENTXP3 CYP2G2P HES7 ASS1P5 RP11-451H23.2 MAGEC1 RP11-536P16.5 EXOC7P1 RPL12P23 RP11-707M1.1 RP4-799P18.5 IFNL4 CEACAM18 MAGEB2 RPL12P34 AC073150.6 SNRPGP2 DUX4L45 PGLYRP2 MAGEB1 RP11-500M8.6 CTC-534B23.1 ARL6IP1P2 CTB-54O9.9
RP11-748H22.1 H2AC25 RP13-582O9.6 NEFHP1 OR51A5P RP5-875O13.6 ALOX12P1 EMX2 HBZP1 RP11-215A19.2 CFAP157 CT55 CSAG1 SNCG GAGE1 KLF14 RP11-69H7.2 RFPL4B ZNF324B PAGE1 BATF2 AC004556.1 LA16C-60G3.7 TMEM247 PAGE5
TMEM107 SLC25A48 KRT12 SFTPC PPM1N RANBP1 CTD-2134P3.2 RP13-16H11.9 NF1P8 AC012512.1 MAGEA3 RP5-874C20.7 MAGEA6 POLR2CP1 UBTFL9 HOXC9 ZNF75A RHOXF2 CACNA1E CPED1 RTL3 SOWAHB PPDPFL RP4-613B23.5 FOXD3
GBP1P1 FMR1NB TAGLN2P1 HMGB4 GAGE2A NTMT2 HJV SOX8 RPS3AP46 VCX SDC3 PRAME SCAND3 AC024067.1 HMGN1P14 RP11-555K2.1 LMO3 GAGE12F GAGE12G OR51B4 GATA5 HBE1 OR8G3 SLC16A11 RP11-9E13.4
AC091493.1 CELF5 MAGEA12 IMPDH1P4 ANHX ALDH1A2 RP11-320A16.1 ABCB10P4 CYP1D1P MAGEA2 RP11-30H9.1 FGF18 CT47A10 CT47A2 CT47A3 CT47A4 CT47A5 CT47A8 CT47A9 GAGE12J COLGALT2 GRIA4 RPL23AP45 ADAMTS18 TMC5
C19orf81 EFR3B GBX2 ZNF66 GCM1 XAGE1B MAGEA9B ERICH2 FOXD4L4 DSCR8 ST13P2 ASNSP1 ADRB1 NMU AP000705.6 LINC01556 RPL3P8 EXTL1 XAGE1A RP11-438L7.3 CATSPERZ SAMD13 SCUBE1 RP11-408A13.2 UBTFL11
MAGEA1 PFDN6 PASD1 H3C9P RPL23AP47 OXCT2 SSX1 KLHL4 RP11-555K2.2 DPP9 NAA11 AADACL3 NCOR1P2 PCMTD1P2 QRFP RGS7BP TNNI3 MTHFD2P1 CACNA1I AC103563.3 MDGA2 HEPH OR2AT4 ROR2 MAGEA9
FGF21 ASNS GAGE13 UQCRH RBP3 MAGEC2 XAGE3 MAGEB16 AC006538.4 RP11-436M15.1 OR4G1P FARSBP1 RP11-564D11.3 KLK13 RP4-539M6.18 RP11-554D14.2 CTC-559E9.12 GAL SIAE CSKMT AC006014.7 CELF4 CFAP99 ENPP1 STAR
CCDC116 AP004290.1 MTNR1A NXF2B GM2AP2 ABC13-47488600E17.1 SLC25A24P1 ATP5MF GTSF1 HTATSF1P1 NDUFS7 RP11-111E14.2 OR51K1P AC104131.1 RPL13P6 SEC63P2 IGHVII-44-2 CACNG7 CSAG3 SLC22A8 OR7E12P NOVA1 TUFMP1 SNHG32 CT47A1
OR4G11P POU2F3 HBG1 DNAAF19 DPP6 BCL2L12 PNKDP1 REEP6 GPR85 SLC25A24P2 RPSAP39 SPDYC F8A2 CFAP95 GS1-600G8.4 CT62 RPL23AP21 SPRR2D SNRPG DSCR4 FGFR3 MYBPHL TIMM50 FAM110D TFAP2C
PCDHA11 ARHGAP6 SSX3 SAGE1 SPATC1L ST6GALNAC1 LHX8 RHEB OR52D1 OR51G2 CCL26 CT45A1 NXF2 DUSP13B PPIL6 MEIOB CHEK2P2 ST13P18 ARHGAP44 RP11-295D4.7 RP11-43P5.1 H4C9 IL1RAPL1 AJM1 OR8A3P
